N-acetylglucosamine-6-phosphate deacetylase activity
Mus musculus, Gene Ontology annotations

Catalysis of the reaction: H2O + N-acetyl-D-glucosamine 6-phosphate = acetate + D-glucosamine 6-phosphate.

Identifier: GO:0008448
Parent terms: is a hydrolase activity, acting on carbon-nitrogen (but not peptide) bonds, in linear amides; is a deacetylase activity
Aspect: molecular function
Evidence codes: IBA biological aspect of ancestor; IEA electronic annotation; ISO sequence orthology; ISS sequence or structural similarity

Genes annotated directly (1):
- Amdhd2 (amidohydrolase domain containing 2): enables, IEA; ISS; IBA; ISO
